Organism: Homo sapiens
Source: Gene Ontology annotations
Aspect: biological process
Evidence codes: IBA biological aspect of ancestor; IEA electronic annotation; ISS sequence or structural similarity

Genes annotated directly (3):
- NUMBL (NUMB like endocytic adaptor protein): involved in, ISS; IEA
- AKNA (AT-hook transcription factor): involved in, ISS; IBA; IEA
- NUMB (NUMB endocytic adaptor protein): involved in, ISS; IEA

GO term: neuroblast division in subventricular zone
The division of neuroblasts in the subventricular zone of the forebrain. The interneuron precursors that these cells give rise to include adult olfactory bulb interneurons and migrate tangentially.
Identifier: GO:0021849
Parent terms: is a neuroblast division; part of cell proliferation in forebrain
